uracil:monoatomic cation symporter activity
Aspergillus nidulans FGSC A4, Gene Ontology annotations

Enables the transfer of a solute or solutes from one side of a membrane to the other according to the reaction: uracil(out) + cation(out) = uracil(in) + cation(in).

Identifier: GO:0015505
Parent terms: is a uracil transmembrane transporter activity; is a nucleobase:monoatomic cation symporter activity
Aspect: molecular function
Evidence codes: IBA biological aspect of ancestor

Genes annotated directly (2):
- ANIA_00660 (protein furA): enables, IBA
- ANIA_04152 (nucleobase-cation-symport-1-like protein furB): enables, IBA
